# polyadenylation-dependent RNA catabolic process

Organism: Candida albicans SC5314
Source: Gene Ontology annotations
Aspect: biological process
Evidence codes: IEA electronic annotation

The chemical reactions and pathways resulting in the breakdown of an RNA molecule, initiated by the enzymatic addition of a sequence of adenylyl residues (polyadenylation) at the 3'-end of the target RNA.

Genes annotated directly (1):
- CAALFM_C109790CA (TRAMP complex RNA-binding subunit): acts upstream of or within, IEA

Further genes annotated to more specific terms (1):
- CAALFM_C105360CA (non-canonical poly(A) polymerase)

Identifier: GO:0043633
Parent terms: is a RNA catabolic process; is a modification-dependent macromolecule catabolic process
Child terms with annotated genes: polyadenylation-dependent ncRNA catabolic process (1)
